Organism: Macaca mulatta
Source: Gene Ontology annotations
Aspect: biological process
Evidence codes: IBA biological aspect of ancestor; IEA electronic annotation

Genes annotated directly (5):
- ASCL1 (achaete-scute family bHLH transcription factor 1): involved in, IEA
- POU3F2 (POU class 3 homeobox 2): involved in, IEA
- ATOH7 (atonal bHLH transcription factor 7): involved in, IBA
- CHRD (chordin): involved in, IEA
- ATOH1 (atonal bHLH transcription factor 1): involved in, IBA

Further genes annotated to more specific terms (12):
- DLL1 (delta like canonical Notch ligand 1)
- DLL4 (delta like canonical Notch ligand 4)
- FOXN4 (forkhead box N4)
- ISL1 (ISL LIM homeobox 1)
- ISL2 (ISL LIM homeobox 2)
- JAG2 (jagged canonical Notch ligand 2)
- LMO4 (LIM domain only 4)
- MNX1 (motor neuron and pancreas homeobox 1)
- POU4F1 (POU class 4 homeobox 1)
- PRDM12 (PR/SET domain 12)
- SMAD4 (SMAD family member 4)
- TBR1 (T-box brain transcription factor 1)

GO term: neuron fate commitment
The process in which the developmental fate of a cell becomes restricted such that it will develop into a neuron.
Identifier: GO:0048663
Synonyms: neuron lineage restriction; neuronal lineage restriction
Parent terms: is a cell fate commitment; part of neuron differentiation
Child terms with annotated genes: noradrenergic neuron fate commitment (1); forebrain neuron fate commitment (1); neuron fate specification (10); inner ear receptor cell fate commitment (1); ventral spinal cord interneuron fate commitment (3)
